Organism: Bos taurus
Source: Gene Ontology annotations
Aspect: molecular function
Evidence codes: IEA electronic annotation; ISS sequence or structural similarity

Genes annotated directly (1):
- ENPP3 (ectonucleotide pyrophosphatase/phosphodiesterase 3): enables, ISS; IEA

GO term: GTP diphosphatase activity
Catalysis of the reaction: GTP + H2O = GMP + H+ + diphosphate.
Identifier: GO:0036219
Synonyms: GTP diphosphohydrolase (diphosphate-forming); guanosine 5'-triphosphate pyrophosphohydrolase; GTP diphosphohydrolase activity; GTP pyrophosphatase activity
Parent terms: is a nucleoside triphosphate diphosphatase activity
